Gene set: PMC3043094__F4
Species: Homo sapiens
Database: Harmonizome dataset PFOCR Pathway Figure Associations 2024
Description: Identifying Consensus Disease Pathways in Parkinson's Disease Using an Integrative Systems Biology Approach (Pathway Figure Optical Character Recognition, )
Study: PMC3043094
Link: https://pfocr.wikipathways.org/figures/PMC3043094__F4.html
Set type: pathway
Association: protein-pathway associations extracted from figures in published literature
Measurement: association by literature curation

Genes (17):
- BAP1 (BRCA1 associated deubiquitinase 1)
- CD14 (CD14 molecule)
- DAXX (death domain associated protein)
- FLNA (filamin A)
- GRB2 (growth factor receptor bound protein 2)
- JUN (Jun proto-oncogene, AP-1 transcription factor subunit)
- MAFK (MAF bZIP transcription factor K)
- MAX (MYC associated transcriptional regulator X)
- MEF2C (myocyte enhancer factor 2C)
- MPI (mannose phosphate isomerase)
- NGF (nerve growth factor)
- NLK (nemo like kinase)
- SRF (serum response factor)
- STMN1 (stathmin 1)
- TAB2 (TGF-beta activated kinase 1 (MAP3K7) binding protein 2)
- TNF (tumor necrosis factor)
- TRAF2 (TNF receptor associated factor 2)
